usp44
Homo sapiens, Harmonizome dataset GeneRIF Biological Term Annotations

ubiquitin specific peptidase 44. Modification of cellular proteins by ubiquitin is an essential regulatory mechanism controlled by the coordinated action of multiple ubiquitin-conjugating and deubiquitinating enzymes. USP44 belongs to a large family of cysteine proteases that function as deubiquitinating enzymes (Quesada et al., 2004 [PubMed 14715245]).[supplied by OMIM, Mar 2008] (NCBI Entrez Gene Database, 84101)

Set type: biological term
Association: gene-biological term associations from literature-supported statements describing functions of genes
Measurement: association by literature curation

Genes (5):
CDC20 USP44 WEE1 RNF8 RNF168
